Organism: Macaca mulatta
Source: Gene Ontology annotations
Aspect: biological process
Evidence codes: IEA electronic annotation

Genes annotated directly (1):
- TREM2 (triggering receptor expressed on myeloid cells 2): involved in, IEA

GO term: negative regulation of triglyceride storage
Any process that decreases the rate, frequency or extent of sequestering of triglyceride. Triglyceride sequestration is the process of binding or confining any triester of glycerol such that it is separated from other components of a biological system.
Identifier: GO:0010891
Synonyms: negative regulation of sequestering of triacylglycerol; negative regulation of sequestering of triglyceride; negative regulation of triglyceride sequestration
Parent terms: is a negative regulation of lipid storage; is a regulation of triglyceride storage
Regulates: negatively regulates triglyceride storage
